Organism: Danio rerio
Source: Gene Ontology annotations
Aspect: biological process
Evidence codes: IGI genetic interaction; IMP mutant phenotype

Genes annotated directly (2):
- ccl25b (C-C motif chemokine ligand 25b): acts upstream of or within, IMP PMID:28803829
- klf6a (KLF transcription factor 6a): acts upstream of or within, IGI with ccl25b PMID:28803829; IMP PMID:28803829

Further genes annotated to more specific terms (1):
- npas4l (neuronal PAS domain protein 4 like)

GO term: regulation of hematopoietic stem cell migration
Any process that modulates the frequency, rate or extent of hematopoietic stem cell migration.
Identifier: GO:2000471
Synonyms: regulation of hemopoietic stem cell migration
Parent terms: is a regulation of cell migration
Regulates: regulates hematopoietic stem cell migration
Child terms with annotated genes: positive regulation of hematopoietic stem cell migration (1)
